X-linked spondyloepimetaphyseal dysplasia
Homo sapiens, Orphanet rare diseases and associated genes

A rare, genetic primary bone dysplasia disorder characterized by disproportionate short stature with mesomelic short limbs, leg bowing, lumbar lordosis, brachydactyly, joint laxity and a waddling gait. Radiographs show platyspondyly with central protrusion of anterior vertebral bodies, kyphotic angulation and very short long bones with dysplastic epiphyses and flarred, irregular, cupped metaphyses.

Identifier: ORPHA:93349
Parent terms: is a Spondyloepiphyseal dysplasia and spondyloepimetaphyseal dysplasia

Associated genes (1):
- BGN (biglycan): disease-causing germline mutation(s), PMID:27236923
